Disease: Silicosis
Species: Homo sapiens
Database: DisGeNET, curated associations
UMLS: C0037116
Class: Disease or Syndrome

Associated genes (9):
- ARG1 (arginase 1): score 0.50; CTD; 1 papers
- IL1B (interleukin 1 beta): score 0.34; CTD; 1 papers
- CPM (carboxypeptidase M): score 0.31; CTD; 1 papers
- NOS2 (nitric oxide synthase 2): score 0.31; CTD; 1 papers
- CCL2 (C-C motif chemokine ligand 2): score 0.31; CTD; 1 papers
- AHR (aryl hydrocarbon receptor): score 0.30; CTD; 1 papers
- JUN (Jun proto-oncogene, AP-1 transcription factor subunit): score 0.30; CTD; 1 papers
- PTEN (phosphatase and tensin homolog): score 0.30; CTD; 1 papers
- PDZRN4 (PDZ domain containing ring finger 4): score 0.30; CTD; 1 papers
